508 min post first-cleavage Ce
Caenorhabditis elegans, WormBase development annotations

The time period encompassing the 508th minute post first cleavage at 20 Centigrade with respect to Sulston's lineage tree.

Identifier: WBls:0000619
Parent terms: is a occurrent; is a C. elegans life stage occurring during 2-fold embryo; part of 2-fold embryo Ce

Genes expressed at this stage: WBPaper00040986 (56):
dhhc-10, cnd-1, pgp-3, swsn-7, ceh-6, lsy-27, elt-1, cdc-5L, nhr-68, egl-5, mnm-2, nfyb-1, sup-37, ceh-43, moe-3, ceh-21, nhr-23, nhr-171, nhr-69, rad-54.L2, sdz-28, zip-8, egl-27, C25D7.10, ceh-41,
lin-26, alr-1, elt-6, eor-1, nhr-49, nhr-25, ttx-3, pal-1, ama-1, ges-1, tbx-8, unc-130, ceh-16, myrf-2, R144.3, glp-1, dsl-1, tps-2, madf-10, die-1, cep-1, attf-4, C50F7.5, fkh-4, rbm-26,
pha-4, mab-5, saeg-2, lin-39, gadr-1, F21D5.9
